regulation of RNA biosynthetic process (GO:2001141)
Homo sapiens, miEAA, GO Annotations indirect mature

microRNAs (46):
hsa-miR-98-5p, hsa-miR-616-5p, hsa-miR-371b-5p, hsa-miR-340-5p, hsa-miR-548c-3p, hsa-miR-551b-5p, hsa-miR-371a-5p, hsa-miR-10a-5p, hsa-miR-96-5p, hsa-miR-30c-5p, hsa-miR-372-5p, hsa-miR-2113, hsa-miR-6891-3p, hsa-miR-6852-3p, hsa-miR-6830-5p, hsa-miR-4762-5p, hsa-miR-373-5p, hsa-miR-224-5p, hsa-miR-6072, hsa-miR-101-3p, hsa-miR-96-3p, hsa-miR-147a, hsa-miR-125b-5p, hsa-miR-137-3p, hsa-miR-6884-3p,
hsa-miR-218-5p, hsa-miR-205-5p, hsa-miR-193b-3p, hsa-miR-6828-5p, hsa-miR-513a-5p, hsa-miR-3909, hsa-miR-6867-5p, hsa-miR-210-3p, hsa-miR-193a-3p, hsa-miR-19b-3p, hsa-miR-3679-3p, hsa-miR-147b-3p, hsa-miR-19a-3p, hsa-miR-155-5p, hsa-miR-574-5p, hsa-miR-675-5p, hsa-miR-216a-5p, hsa-miR-6818-5p, hsa-miR-299-3p, hsa-miR-4711-3p, hsa-miR-182-5p
